Organism: Homo sapiens
Source: Comparative Toxicogenomics Database

Marker or mechanism genes (12):
- CCL2 (C-C motif chemokine ligand 2): PMID 23397585
- CNST (consortin, connexin sorting protein): PMID 23397585
- DIO1 (iodothyronine deiodinase 1): PMID 17105838
- DIO2 (iodothyronine deiodinase 2): PMID 23397585
- GULP1 (GULP PTB domain containing engulfment adaptor 1): PMID 23397585
- ID2 (inhibitor of DNA binding 2): PMID 23397585
- ID3 (inhibitor of DNA binding 3): PMID 23397585
- ITGB5 (integrin subunit beta 5): PMID 23397585
- KLF9 (KLF transcription factor 9): PMID 23397585
- TBX3 (T-box transcription factor 3): PMID 23397585
- TGOLN2 (trans-golgi network protein 2): PMID 23397585
- ZNF676 (zinc finger protein 676): PMID 23397585

Disease: Thyroid Diseases
Identifier: MESH:D013959
